Akodon cursor: curated Gene Ontology annotations
Source: UniProt-GOA
Evidence codes: ISS sequence or structural similarity

hypoxanthine metabolic process (biological process, GO:0046100)
- hprt (Hypoxanthine phosphoribosyltransferase): involved in, ISS

positive regulation of dopamine metabolic process (biological process, GO:0045964)
- hprt: involved in, ISS

purine nucleotide biosynthetic process (biological process, GO:0006164)
- hprt: involved in, ISS

purine ribonucleoside salvage (biological process, GO:0006166)
- hprt: involved in, ISS

hypoxanthine phosphoribosyltransferase activity (molecular function, GO:0004422)
- hprt: enables, ISS

identical protein binding (molecular function, GO:0042802)
- hprt: enables, ISS

magnesium ion binding (molecular function, GO:0000287)
- hprt: enables, ISS

cytoplasm (cellular component, GO:0005737)
- hprt: located in, ISS

mitochondrial inner membrane (cellular component, GO:0005743)
- MT-CYB (Cytochrome b): located in, ISS
